Organism: Homo sapiens
Source: miEAA, miRPathDB GO Molecular function mature

microRNAs (13):
- hsa-miR-1-3p
- hsa-miR-10b-5p
- hsa-miR-138-5p
- hsa-miR-155-5p
- hsa-miR-21-5p
- hsa-miR-222-3p
- hsa-miR-4477a
- hsa-miR-4699-3p
- hsa-miR-484
- hsa-miR-514a-5p
- hsa-miR-548at-5p
- hsa-miR-598-3p
- hsa-miR-615-3p

microRNA set: histone binding
